# replication fork

Organism: Xenopus tropicalis
Source: Gene Ontology annotations
Aspect: cellular component
Evidence codes: IBA biological aspect of ancestor; IEA electronic annotation; ISS sequence or structural similarity

The Y-shaped region of a replicating DNA molecule, resulting from the separation of the DNA strands and in which the synthesis of new strands takes place. Also includes associated protein complexes.

Genes annotated directly (3):
- xrcc2 (DNA repair protein XRCC2-like): located in, IEA | is active in, IBA
- hmces (5-hydroxymethylcytosine binding, ES cell specific): is active in, ISS; IBA
- donson (downstream neighbor of SON): located in, ISS

Genes annotated directly: is active in, IBA (5):
xrcc3, tex264, rad51d, rad51c, polh

Further genes annotated to more specific terms (25):
- chtf18 (chromosome transmission fidelity factor 18)
- etaa1 (ETAA1, ATR kinase activator)
- LOC101735078
- mms22l (MMS22 like, DNA repair protein)
- pola1 (polymerase (DNA directed), alpha 1, catalytic subunit)
- pola2 (polymerase (DNA directed), alpha 2, accessory subunit)
- pold1 (polymerase (DNA directed), delta 1, catalytic subunit)
- pold2 (polymerase (DNA directed), delta 2, accessory subunit)
- pold3 (polymerase (DNA-directed), delta 3, accessory subunit)
- prim1 (DNA primase subunit 1)
- prim2 (DNA primase subunit 2)
- rfc1 (replication factor C subunit 1)
- rfc2 (replication factor C subunit 2)
- rfc3 (replication factor C subunit 3)
- rfc4 (replication factor C subunit 4)
- rfc5 (replication factor C subunit 5)
- rpa1 (replication protein A1)
- rpa2 (replication protein A2)
- rpa3 (replication protein A3)
- smarcal1 (SNF2 related chromatin remodeling annealing helicase 1)
- timeless (timeless circadian regulator)
- tipin (timeless interacting protein)
- tonsl (tonsoku like, DNA repair protein)
- wdhd1 (WD repeat and HMG-box DNA binding protein 1)
- zranb3 (zinc finger RAN-binding domain containing 3)

Identifier: GO:0005657
Parent terms: is a cellular anatomical structure; part of chromosome
Child terms with annotated genes: DNA replication factor C complex (6); replisome (11); nuclear replication fork (19)
